sna (snail)
Drosophila melanogaster, TFLink, small-scale evidence

Targets (2):
- rho (rhomboid): DNase I footprinting,inferred by curator [ORegAnno,REDfly]; PMID 20965965, 1325394, 26578589
- sim (single-minded): DNase I footprinting,inferred by curator [ORegAnno,REDfly]; PMID 20965965, 26578589, 9840810, 1533042
